Organism: Homo sapiens
Source: Harmonizome dataset GO Molecular Function Annotations
Set type: molecular function
Association: gene-molecular function associations from curated gene annotations
Measurement: association by literature curation

Genes (7):
ALDH3A2, ALDH9A1, ALDH3A1, ALDH3B1, ALDH1A2, ALDH1A1, ALDH3B2

Gene list: 3-chloroallyl aldehyde dehydrogenase activity
Catalysis of the reaction: 3-chloroallyl aldehyde + H2O = 2 H+ + 2 e- + 3-chloroacrylic acid. (Gene Ontology, GO_0004028)
Link: http://amigo.geneontology.org/amigo/term/GO:0004028
